# PMC4258904 F2

Organism: Homo sapiens
Source: Enrichr library PFOCR Pathways 2023
Set type: genes read from a pathway figure of a published paper
Resource: https://pfocr.wikipathways.org/

Genes (16):
TLR9, CD86, IRAK1, CD80, IRF5, TRAF6, TLR7, NAB2, CD40, IRAK4, BTK, IL21, IRF7, TRAF3, MYD88, LAG3

Study: PMC4258904
